Relations of Homo sapiens SYNJ2 in curated interaction databases, through Pathway Commons

SYNJ2 interacts with ABL1 (IntAct) [PMID 17474147]; ANAPC2 (BioGRID) [PMID 34079125]; BICD2 (BioGRID) [PMID 28718761]; BIN1 (IntAct) [PMID 31413325]; CD2AP (IntAct) [PMID 31413325]; CDH1 (BioGRID) [PMID 25468996]; CLTA (BioGRID) [PMID 34079125]; CTBP2 (BioGRID) [PMID 30585266]; DCTN1 (BioGRID) [PMID 34079125]; FYN (IntAct) [PMID 17474147]; GRB2 (IntAct/BioGRID/HPRD) [PMID 9388224, 17474147, 20936779]; H2BC9 (IntAct/BioGRID) [PMID 30021884]; H3C13 (IntAct) [PMID 30021884]; H3C14 (IntAct) [PMID 30021884]; H3C15 (IntAct) [PMID 30021884]; HNRNPL (BioGRID) [PMID 28611215]; ITSN1 (BioGRID) [PMID 22558309]; ITSN2 (IntAct/BioGRID/HPRD) [PMID 12421765, 22558309]; MAPRE1 (BioGRID) [PMID 34079125]; MAPRE3 (BioGRID) [PMID 34079125]; MIB1 (BioGRID) [PMID 31462741]; NCK1 (IntAct/HPRD) [PMID 10805734, 17474147]; PARP2 (IntAct) [PMID 21812934]; PFN1 (BioGRID) [PMID 34079125]; PIK3R1 (IntAct) [PMID 17474147].
SYNJ2 interacts with PRKDC (IntAct/BioGRID) [PMID 30021884]; RAC1 (IntAct/BioGRID/HPRD) [PMID 11084340, 20936779, 31871319]; RAC3 (BioGRID) [PMID 31871319]; RIGI (BioGRID) [PMID 32513696]; SFN (IntAct/BioGRID) [PMID 15778465, 36931259]; SH3KBP1 (IntAct/BioGRID) [PMID 15090612, 19531213, 28514442, 31980649, 33961781]; SQSTM1 (BioGRID) [PMID 34079125]; STAU1 (BioGRID) [PMID 36232890]; SWSAP1 (IntAct) [PMID 31665741]; SYNJ2BP (BioGRID/HPRD) [PMID 10357812]; UBC (IntAct) [PMID 20360068]; VASP (BioGRID) [PMID 34079125]; VIM (BioGRID) [PMID 34079125]; VIRMA (BioGRID) [PMID 29507755]; YWHAB (IntAct/BioGRID) [PMID 33961781, 36931259]; YWHAE (IntAct/BioGRID) [PMID 35271311, 36931259]; YWHAG (IntAct/BioGRID) [PMID 28514442, 33961781, 35271311, 36931259]; YWHAH (IntAct/BioGRID) [PMID 28514442, 33961781, 36931259]; YWHAQ (IntAct/BioGRID) [PMID 36931259].